Organism: Caenorhabditis elegans
Source: Gene Ontology annotations
Aspect: molecular function
Evidence codes: IBA biological aspect of ancestor; IEA electronic annotation

Genes annotated directly (1):
- hach-1: enables, IEA; IBA

GO term: 3-hydroxyisobutyryl-CoA hydrolase activity
Catalysis of the reaction: 3-hydroxy-2-methylpropanoyl-CoA + H2O = CoA + 3-hydroxy-2-methylpropanoate.
Identifier: GO:0003860
Parent terms: is a short-chain fatty acyl-CoA hydrolase activity
